# positive regulation of apoptotic process

Organism: Homo sapiens
Source: Gene Ontology annotations
Aspect: biological process
Evidence codes: IBA biological aspect of ancestor; IC inferred by curator; IDA direct assay; IEA electronic annotation; IEP expression pattern; IGI genetic interaction; IMP mutant phenotype; ISS sequence or structural similarity; NAS non-traceable author statement; TAS traceable author statement

Any process that activates or increases the frequency, rate or extent of cell death by apoptotic process.

Genes annotated directly (219):
- TNFAIP8 (TNF alpha induced protein 8): involved in, IMP PMID:10644768
- MOAP1: involved in, IMP PMID:15949439
- SQSTM1: involved in, TAS
- APBB1: involved in, IDA PMID:18468999
- MIR16-1: involved in, IDA PMID:25261849
- DNM2: involved in, NAS PMID:10893263
- BOK: involved in, IDA PMID:16302269; IDA PMID:27505430; IBA; IEA
- RRP1B: involved in, IMP PMID:20040599
- PRR7: involved in, IMP (occurs in T cell) PMID:21460222
- MIR23A: acts upstream of, IGI with SMAD5 (occurs in granulosa cell) PMID:26400397; IDA (occurs in brain microvascular endothelial cell) PMID:29771433
- FOXA1: involved in, IDA PMID:19127412
- PDCD5: involved in, IMP PMID:9920759; IEA
- CIDEB: involved in, IDA PMID:12595532
- SCRIB (scribble planar cell polarity protein): involved in, IMP PMID:19041750
- GADD45A: involved in, IDA PMID:9827804
- LILRB1: involved in, IDA PMID:21551166
- HTT: involved in, IDA PMID:17947297
- LGALS2: involved in, IDA PMID:15356130
- RPS6KA2: involved in, IDA PMID:16878154
- GZMA: involved in, IDA PMID:12524539
- CASP9: involved in, IMP PMID:11821383; IEA
- E2F1 (E2F transcription factor 1): involved in, IDA PMID:15565177
- ARL6IP5: involved in, IMP PMID:18387645
- SPHK2: involved in, IDA PMID:16118219; IBA; IEA
- CRADD: involved in, IDA PMID:11821383; NAS PMID:15073321; IEA
- MTCH2: involved in, ISS; IBA; IEA
- CLIP3: involved in, IMP PMID:20052288
- SIRT1: involved in, IDA PMID:15152190; IMP PMID:19047049; IEA
- APC: acts upstream of or within, IMP PMID:17227893
- MIR92A1: involved in, ISS (occurs in cardiac muscle cell; part of cellular response to hypoxia); ISS (occurs in cardiac muscle cell)
- ZBP1: involved in, ISS; IBA
- TFAP4: involved in, IDA PMID:18818310
- TNFSF10: involved in, IDA (has input BID) PMID:21525171
- HOXA5 (homeobox A5): involved in, IDA PMID:10879542
- GADD45G: involved in, IDA PMID:9827804
- PYCARD: involved in, IDA PMID:12646168
- FAS: involved in, IMP PMID:20935634; IDA PMID:21625644
- UBE2Z: involved in, IDA PMID:17464193
- PIDD1: involved in, NAS PMID:15073321; TAS PMID:18309324
- FOXO1: involved in, IMP PMID:20543840
- CALHM2 (calcium homeostasis modulator family member 2): involved in, IDA PMID:16751333
- BCL6: involved in, IDA PMID:10490843
- AIFM2: involved in, IDA PMID:11980907; IBA
- SIAH1 (siah E3 ubiquitin protein ligase 1): involved in, IDA PMID:21185211
- CASP7: involved in, IDA PMID:19029405
- UTP11: involved in, IMP PMID:12559088
- PANO1: involved in, IDA PMID:22094112
- TCTN3: involved in, IDA PMID:17464193
- DIABLO: involved in, TAS PMID:18309324; IEA
- CASP2: involved in, IDA PMID:10980123; IDA PMID:12065594; NAS PMID:15073321; IEA
- F2R: involved in, IDA PMID:10692450
- MIR195: involved in, IDA (occurs in stromal cell of endometrium) PMID:24294368
- ATM: involved in, IMP PMID:17875758; IEA
- SFRP1: involved in, IDA PMID:15677765; IMP PMID:16149051; IMP PMID:19254787; IDA PMID:9391078; 1 more
- OLFM1: involved in, IDA PMID:16751333
- BNIP3: involved in, IDA PMID:10381623; IDA PMID:9973195; IEA; IBA
- TGM2: involved in, IDA PMID:17116873; IMP PMID:24349085; IBA
- PLEKHN1: involved in, IMP PMID:29531808; IEA; IBA
- BLID: involved in, IMP PMID:15069058
- STK17A: involved in, IMP PMID:21489989
- CDKN2A: involved in, IMP PMID:22094112
- ATF6: involved in, IDA PMID:14752510
- LGALS1: involved in, IDA PMID:12730878
- STK3: involved in, ISS; IBA
- RACK1: involved in, IMP (has input BAX) PMID:19767770; IDA PMID:20541605
- TRIM35: involved in, IDA PMID:14662771; IBA
- IP6K2 (inositol hexakisphosphate kinase 2): involved in, IMP PMID:11337497
- KLF11: acts upstream of, IDA (part of negative regulation of cell population proliferation) PMID:21171965
- RHOB: involved in, IMP PMID:21373644; ISS; IEA
- MAPK8: involved in, TAS; IBA
- ING4: involved in, IBA; IEA
- MIR15A: involved in, IDA PMID:25261849
- SLIT2: involved in, IMP PMID:18566128
- SOX4: involved in, IMP PMID:15522200
- BCL10: involved in, IDA PMID:11821383; IEA
- FOXO3: involved in, IDA PMID:20371612
- KCNMA1: involved in, IMP PMID:11245614
- ECT2: involved in, IDA PMID:21373644
- PHLDA1: involved in, IEA; IBA
- QRICH1 (glutamine rich 1): involved in, IMP PMID:33384352
- PHLDA3: involved in, IDA PMID:19203586; IEA; IBA
- FADD: involved in, IDA PMID:11821383; IMP PMID:20935634
- SAP18: involved in, IDA PMID:12665594; NAS PMID:29934576
- SFRP4: involved in, IMP PMID:15705870; IEA
- MCL1: involved in, IDA PMID:21132008
- TSC22D1: involved in, IMP PMID:18325344
- TNFRSF12A: involved in, IDA PMID:21525013; IEA
- STK4: involved in, IDA PMID:15109305; IBA; IEA
- WNT10B: involved in, IMP PMID:17761539
- MLLT11: involved in, IMP PMID:18852119
- FOXL2: acts upstream of or within, IGI with DDX20 PMID:16153597 | involved in, IMP PMID:16153597
- MIR21: involved in, IDA PMID:24098708
- PAWR: involved in, NAS PMID:11585763
- RNPS1: involved in, IDA PMID:12665594; NAS PMID:29934576
- MAP3K20: involved in, IDA PMID:10924358
- CCAR1: acts upstream of or within, IDA PMID:12816952
- BIN1: involved in, IMP PMID:10412034; IDA PMID:16530520
- HTRA2: involved in, IDA (happens during response to UV) PMID:11583623; IDA (has input XIAP; has input CASP3) PMID:11604410; IMP PMID:11967569; TAS (has input XIAP; has input BIRC2; has input BIRC3; has input LATS1) PMID:18309324; 3 more
- MAP3K10: involved in, IBA; IEA
- MIR15B: involved in, IDA PMID:25261849
- FANK1 (fibronectin type III and ankyrin repeat domains 1): involved in, IMP PMID:27060496
- CASP3: involved in, IDA PMID:17283333; IEA
- MNDA: involved in, IMP PMID:17875758
- AHCYL1: involved in, IMP PMID:27995898
- MAP3K5 (mitogen-activated protein kinase kinase kinase 5): involved in, IDA PMID:21771788; IEA
- HRG: involved in, IDA PMID:14744774
- APAF1: involved in, TAS (has participant CYCS; has participant CASP9) PMID:18309324; IDA PMID:21827945; IDA PMID:9267021
- DAB2IP: involved in, IDA PMID:17389591; IDA PMID:19903888; IEA
- UNC13B: involved in, IDA PMID:10233166
- CTNNBL1: involved in, IDA PMID:12659813
- WT1: involved in, IDA PMID:7588596
- MIR29C: involved in, IDA (part of cellular response to hypoxia) PMID:20041405; IDA PMID:24130168
- HMGB1: involved in, IDA PMID:19800306
- NEURL1: involved in, IDA PMID:20847082
- BID: involved in, IMP (has input BAK1; has input BAX) PMID:17289999; IMP PMID:21525171; IEA
- PIP5KL1: involved in, IDA PMID:16751333
- ANO6: involved in, ISS (occurs in macrophage); IEA
- ACVR1C: acts upstream of or within, IDA PMID:15150278
- ATF4: involved in, TAS PMID:23392669
- SFRP2 (secreted frizzled related protein 2): involved in, IMP PMID:17848950
- DDX3X: involved in, IMP PMID:16301996
- MTCH1: involved in, IEP PMID:12377771; IBA
- IL6: involved in, IDA PMID:9949178
- BCL2 (BCL2 apoptosis regulator): involved in, NAS PMID:14634621; IBA
- TAF6: involved in, IDA PMID:11583621; IDA PMID:18628956
- SPDEF: involved in, IDA PMID:21656828
- DNAJA1: involved in, IMP PMID:24512202
- BAD: involved in, NAS PMID:14634621; IMP (has participant PMAIP1) PMID:17289999; IDA PMID:9388232; IBA
- BMP4: acts upstream of or within, IDA PMID:9187146 | involved in, IEA
- CCAR2: involved in, IMP PMID:18235501; IMP PMID:18235502
- NLRP2B: involved in, IMP PMID:24871464
- BAX: involved in, IDA PMID:16751333; IMP PMID:17289999; IDA PMID:17464193; IEA
- PPID: involved in, IMP PMID:23220213
- MIR204: involved in, IDA PMID:28280358
- BMF: involved in, IMP PMID:19671867; IBA
- RASSF2: acts upstream of or within, IDA PMID:19962960
- MIR451A: involved in, IDA PMID:20816946
- ATG7: involved in, IMP PMID:20543840
- ACIN1: involved in, IDA PMID:12665594
- GRAMD4: involved in, IMP (has input CASP3) PMID:15565177; IBA
- IAPP (islet amyloid polypeptide): involved in, TAS PMID:22500019
- DNAJA3: involved in, IDA PMID:10411904
- MIR221: involved in, IDA PMID:24147153
- OMA1: involved in, IDA PMID:25275009
- EMILIN2: involved in, IDA PMID:24374807
- RPS6: involved in, IDA PMID:18362888
- FAM162A (family with sequence similarity 162 member A): involved in, IDA PMID:15082785; IEA
- TNFRSF8: involved in, IDA PMID:16108830
- BARD1: involved in, IMP PMID:15782130
- ADAMTSL4: involved in, IDA PMID:16364318
- NLRC4: involved in, IDA PMID:12646168
- DUSP6: involved in, IDA PMID:10846176; IBA
- SNCA: involved in, TAS PMID:24252804
- BNIP3L: involved in, IDA PMID:9973195; IEA; IBA
- ITGA6: acts upstream of or within, IGI with ITGB1 PMID:19364818; IGI with UniProtKB:P18406 PMID:19364818; IGI with FASLG PMID:19364818
- UBD: involved in, IMP PMID:16495380; IBA; IEA
- SLC27A4: involved in, IDA PMID:25603556
- SMPD1: involved in, IMP PMID:8706124; IEA
- TNF: involved in, IDA PMID:16723520; IDA PMID:17389591; IDA PMID:22173242; IMP PMID:9343261; 1 more
- CLU: involved in, IMP PMID:21567405; ISS; IEA
- TP53: involved in, IDA PMID:12667443; IDA PMID:15565177; IDA PMID:20959462
- CTNNB1: involved in, IDA PMID:12651860; IDA PMID:12970740
- CTSD: involved in, IDA PMID:12107093
- GADD45B: involved in, IDA PMID:9827804
- NET1: involved in, IDA PMID:21373644
- PDCD6: involved in, IDA PMID:16132846
- CASP6: involved in, IDA PMID:21368865; IDA PMID:32298652
- RNF122: involved in, IDA PMID:16751333
- MIR29A: involved in, IDA (part of cellular response to hypoxia) PMID:20041405; IDA PMID:24130168; IDA PMID:24210072
- SCIN: involved in, IMP PMID:11568009; IEA
- TOP2A: involved in, IDA PMID:16611985
- MIR200B: involved in, ISS (occurs in cardiac muscle cell)
- MIR27A (microRNA 27a): acts upstream of, IGI with SMAD5 (occurs in granulosa cell) PMID:26400397
- C3orf38: involved in, IDA PMID:17464193
- JMY: involved in, ISS; IBA
- IGFBP3: involved in, IMP PMID:11971816
- DAPK3 (death associated protein kinase 3): involved in, IDA PMID:21487036; IBA
- HRK: involved in, IMP PMID:15031724; IBA
- DAPK1: involved in, IMP PMID:10629061; IDA PMID:16132846; IBA
- CTLA4: involved in, IMP PMID:17875758
- SEPTIN4: involved in, IDA PMID:21185211
- ZNF622: involved in, IDA PMID:21771788
- ZNF268: involved in, IMP PMID:22235304
- C1QBP: involved in, IMP PMID:15031724
- DDX20: acts upstream of or within, IGI with FOXL2 PMID:16153597 | involved in, ISS; IEA
- RIPK1 (receptor interacting serine/threonine kinase 1): involved in, IDA PMID:17389591; IMP PMID:22173242; IDA PMID:8612133
- FAF1: involved in, NAS PMID:10462485
- AIFM1: involved in, IDA PMID:17094969; TAS PMID:18309324
- IFIT2: involved in, IDA PMID:21190939
- ITGB1: acts upstream of or within, IGI with UniProtKB:P18406 PMID:19364818; IGI with ITGA6 PMID:19364818; IGI with FASLG PMID:19364818
- PTPA: involved in, IDA PMID:17333320
- PNN: involved in, NAS PMID:29934576
- STPG1: involved in, IMP PMID:23028632
- TMEM196: involved in, IDA PMID:26056045
- BCL2L11 (BCL2 like 11): involved in, IMP PMID:17289999; IMP PMID:21671007; IBA
- MIR137: involved in, IDA PMID:26989074
- ABL1 (ABL proto-oncogene 1, non-receptor tyrosine kinase): involved in, IDA PMID:9037071; IEA
- MIR146A: acts upstream of, IGI with APP, LRP2 (occurs in neuron) PMID:27241555
- FRZB: acts upstream of or within, IGI with UniProtKB:P27467 PMID:18166153 | involved in, IEA
- BCLAF1: acts upstream of or within, IDA PMID:10330179
- GPLD1: involved in, IDA PMID:19135435
- BAK1: involved in, IMP PMID:17289999; ISS; IBA; IEA
- KNG1: involved in, NAS PMID:12715893
- ERCC3: involved in, IDA PMID:16914395
- RYBP: involved in, IMP PMID:27060496
- RBM5: involved in, IDA PMID:18840686; TAS PMID:18951082
- DCUN1D3: involved in, IMP PMID:18823379
- APP: acts upstream of, IDA (occurs in neuron) PMID:27241555 | involved in, IDA (occurs in macrophage) PMID:11689470; IGI with FPR2 PMID:11689470; TAS PMID:22500019
- ING5: acts upstream of or within, IGI with UniProtKB:Q6PKN7 PMID:21750715
- BMP2: acts upstream of or within, IDA PMID:9187146 | involved in, IEA
- ARHGEF7: involved in, IMP PMID:19041750
- TRADD: involved in, TAS PMID:18309324
- PMAIP1: involved in, IMP (has participant BAD) PMID:17289999; IDA PMID:21132008; IDA PMID:21145489; IMP PMID:21525171; 1 more
- MIR29B1: involved in, IMP PMID:17404574; IDA PMID:19850741; IDA (part of cellular response to hypoxia) PMID:20041405; IDA PMID:24130168; 1 more
- ANKRD1: involved in, IMP PMID:15805281
- SOD1 (superoxide dismutase 1): involved in, IC PMID:16790527
- FASLG (Fas ligand): acts upstream of or within, IDA PMID:14749367 | involved in, IDA (has input FAS) PMID:21625644
- TMC8: involved in, IDA PMID:23429285
- IRF5: involved in, IMP PMID:22412986

Genes annotated directly: involved in, ISS; IEA (6):
CSRNP3 CYP1B1 EEF1E1 MELK NEUROD1 USP27X

Genes annotated directly: involved in, ISS (12):
- RARG (retinoic acid receptor gamma)
- PNMA3 (PNMA family member 3)
- DKKL1 (dickkopf like acrosomal protein 1)
- FLCN (folliculin)
- GPER1 (G protein-coupled estrogen receptor 1)
- TGFB3 (transforming growth factor beta 3)
- CASP8 (caspase 8)
- PNMA1 (PNMA family member 1)
- PNMA5 (PNMA family member 5)
- NF1 (neurofibromin 1)
- FZD9 (frizzled class receptor 9)
- PNMA2 (PNMA family member 2)

Genes annotated directly: involved in, IBA (15):
- BCL2A1 (BCL2 related protein A1)
- BCL2L1 (BCL2 like 1)
- BCL2L10 (BCL2 like 10)
- BCL2L2 (BCL2 like 2)
- BIK (BCL2 interacting killer)
- CASP1 (caspase 1)
- DAPK2 (death associated protein kinase 2)
- HTRA1 (HtrA serine peptidase 1)
- HTRA4 (HtrA serine peptidase 4)
- LATS1 (large tumor suppressor kinase 1)
- LATS2 (large tumor suppressor kinase 2)
- SAV1 (salvador family WW domain containing protein 1)
- TFPT (TCF3 fusion partner)
- TNFRSF10A (TNF receptor superfamily member 10a)
- TNFRSF10B (TNF receptor superfamily member 10b)

Genes annotated directly: involved in, IEA (40):
- KATNB1 (katanin regulatory subunit B1)
- IGF2R (insulin like growth factor 2 receptor)
- SLC9A1 (solute carrier family 9 member A1)
- TGFB2 (transforming growth factor beta 2)
- GAL (galanin and GMAP prepropeptide)
- CDK19 (cyclin dependent kinase 19)
- ADCY10 (adenylate cyclase 10)
- TGFBR1 (transforming growth factor beta receptor 1)
- TGFB1 (transforming growth factor beta 1)
- JAK2 (Janus kinase 2)
- LPAR1 (lysophosphatidic acid receptor 1)
- MCU (mitochondrial calcium uniporter)
- DDX19A (DEAD-box helicase 19A)
- TSPO (translocator protein)
- GSN (gelsolin)
- PHLDA2 (pleckstrin homology like domain family A member 2)
- CREB1 (cAMP responsive element binding protein 1)
- DUSP1 (dual specificity phosphatase 1)
- EIF2B5 (eukaryotic translation initiation factor 2B subunit epsilon)
- NOD1 (nucleotide binding oligomerization domain containing 1)
- TBX20 (T-box transcription factor 20)
- NGFR (nerve growth factor receptor)
- MAP3K9 (mitogen-activated protein kinase kinase kinase 9)
- NTSR1 (neurotensin receptor 1)
- MAP3K11 (mitogen-activated protein kinase kinase kinase 11)
- RBCK1 (RANBP2-type and C3HC4-type zinc finger containing 1)
- LCN2 (lipocalin 2)
- HPGD (15-hydroxyprostaglandin dehydrogenase)
- BBC3 (BCL2 binding component 3)
- S100B (S100 calcium binding protein B)
- TXNIP (thioredoxin interacting protein)
- ID3 (inhibitor of DNA binding 3)
- EPHA7 (EPH receptor A7)
- ITPR1 (inositol 1,4,5-trisphosphate receptor type 1)
- NCOA1 (nuclear receptor coactivator 1)
- IRF8 (interferon regulatory factor 8)
- PRKN (parkin RBR E3 ubiquitin protein ligase)
- RIPK2 (receptor interacting serine/threonine kinase 2)
- LTA (lymphotoxin alpha)
- MMP2 (matrix metallopeptidase 2)

Complexes and other annotated entities (14):
- DAPK1 - calmodulin complex: involved in, IMP PMID:10629061
- Caspase-2 PIDDosome: involved in, NAS PMID:15073321
- Caspase-7 complex: involved in, IDA PMID:19029405
- ASAP splicing-associated complex: involved in, IDA PMID:12665594
- EMILIN1 (elastin microfibril interfacer 1): involved in, IDA PMID:24374807
- Caspase-9 complex: involved in, IMP PMID:11821383
- PSAP splicing-associated complex: involved in, NAS PMID:29934576
- Galectin-2 complex: involved in, IDA PMID:15356130
- Caspase-6 complex: involved in, IDA PMID:21368865
- Caspase-3 complex: involved in, IDA PMID:17283333
- Galectin-1 complex: involved in, IDA PMID:12730878
- Caspase-2 complex: involved in, IDA PMID:12065594
- BAD:BCL-2 complex: involved in, NAS PMID:14634621
- MCL1-PMAIP1 complex: involved in, IDA PMID:21132008

Further genes annotated to more specific terms (197):
EIF2S1, E2F3, BECN1, TRAF2, CRYBA1, RPL26, CARM1, PML, AGTR2, PPP2R1B, SIK1, HTR2A, MIR1-1, ISL1, G0S2, TPD52L1, BCL2L14, TFAP2B, AGT, IL12A, CASP10, TNFSF11, NDUFA13, STYXL1, PRDM11,
IFNG, MIR181B1, GSK3B, BCAP31, MIR140, PRNP, RGCC, TNFSF12, TRAF7, ADRB1, BRMS1, USP17L24, PAK2, PDCD4, LTBR, LCK, CASP4, CASP14, TLR6, MIR26B, MEF2C, AKR1C3, RNF183, ADRB2, TLR4,
MIR200A, MIR132, CD160, FIS1, SOD2, IDO1, LYN, HCAR2, BAG1, MIR125A, CAMK2D, MIR675, ATF3, NCK1, PLA2G1B, CD40, TP73, SIRT2, AKAP12, TP63, GSDME, ADAM8, PTRH2, STK17B, MIR28,
LTB, NCK2, PHB1, NACC2, PIK3CD, RPS3, CASP12, MYBBP1A, H19, ADIPOQ, MIR4516, VNN1, CD274, CAMK2A, PRKCI, CASP5, NKX3-1, BTG1, NUPR1, CCL5, IL12B, EIF5A, GRN, HYAL2, MFN2,
SFPQ, HLA-G, SMAD4, TP53BP1, PTGIS, PIK3CB, CFLAR, IL10, TIA1, TLE5, MYC, STUB1, SRPK2, RET, BACE1, MIR19B1, S100A8, ZC3H12A, TRIM39, ITGA1, PPARG, DEDD2, MSX1, TP53BP2, CDK5,
TNFSF14, DLC1, NOS1, MYB, LGALS16, PCSK9, ANXA1, MIR34A, LTK, MIR98, MIR449A, F3, SP1, THBS1, FBXW7, TNFSF15, MIR375, CAPN2, WNT5A, XBP1, CDK5R1, S100A9, MIR27B, GRIK2, FNIP1,
MIR210, RPS7, POU4F2, UNQ5830/PRO19650/PRO19816, ST8SIA2, PIAS4, GSK3A, MIR101-1, PRELID1, HSPD1, CYLD, RAPGEF2, MIR24-1, UBB, ITGA4, MIR186, PLA2R1, LEP, INHBA, FBH1, NHERF1, FCAR, RILPL1, MIR320A, CAV1,
DDIT3, WWOX, CD40LG, LGALS9, PITX3, CCL3, MIR17, ECSCR, FAP, CCL2, IFNB1, ZC3H8, TNFRSF1B, NOTCH1, TNFRSF1A, PERP, MIAT, PTPN1, TFAP2A, CXCR3, PLCG1, ITM2C

Identifier: GO:0043065
Synonyms: up regulation of apoptosis; up-regulation of apoptosis; upregulation of apoptosis
Parent terms: is a regulation of apoptotic process; is a positive regulation of programmed cell death
Regulates: positively regulates apoptotic process
Child terms with annotated genes: positive regulation of muscle cell apoptotic process (32); positive regulation of myeloid cell apoptotic process (10); positive regulation of glial cell apoptotic process (1); positive regulation of neuron apoptotic process (62); positive regulation of apoptotic process in bone marrow cell (1); positive regulation of execution phase of apoptosis (20); positive regulation of epithelial cell apoptotic process (15); positive regulation of fat cell apoptotic process (1); positive regulation of apoptotic process involved in development (5); positive regulation of leukocyte apoptotic process (25); positive regulation of anoikis (6); positive regulation of fibroblast apoptotic process (8); positive regulation of endothelial cell apoptotic process (26); positive regulation of apoptotic signaling pathway (108)
